Organism: Homo sapiens
Source: Harmonizome
Disease- or phenotype-causing gene mutations for heritable human diseases or phenotypes curated from biomedical publications

## {aneurysm, familial abdominal 3}
Genes: AAA3

## spinal muscular atrophy, jokela type
Genes: CHCHD10

## ceroid lipofuscinosis, neuronal, 4, parry type
Genes: DNAJC5

## brown-vialetto-van laere syndrome 2
Genes: SLC52A2

## ehlers-danlos syndrome, autosomal recessive, due to tenascin x deficiency
Genes: TNXB

## glycogen storage disease ixc
Genes: PHKG2

## epidermolysis bullosa, junctional, with pyloric atresia
Genes: ITGB4

## mental retardation, x-linked, fraxe type
Genes: AFF2

## hemolytic anemia, nonspherocytic, due to glucose phosphate isomerase deficiency
Genes: GPI

## mitochondrial dna depletion syndrome 3 (hepatocerebral type)
Genes: DGUOK

## mental retardation, x-linked 50
Genes: SYN1

## {strabismus, susceptibility to, 1}
Genes: STBMS1

## emery-dreifuss muscular dystrophy 5, autosomal dominant
Genes: SYNE2

## immunodeficiency, common variable, 6
Genes: CD81

## carnitine deficiency, systemic primary
Genes: SLC22A5

## vasculopathy, retinal, with cerebral leukodystrophy
Genes: TREX1

## anemia, hemolytic, due to umph1 deficiency
Genes: NT5C3A

## factor x deficiency
Genes: F10

## combined d-2- and l-2-hydroxyglutaric aciduria
Genes: SLC25A1

## ?deafness, autosomal recessive 102
Genes: EPS8

## {leukemia, post-chemotherapy, susceptibility to}
Genes: NQO1

## charcot-marie-tooth disease, type 2e
Genes: NEFL

## immunodeficiency with hyper-igm, type 3
Genes: CD40

## retinitis pigmentosa 59
Genes: DHDDS

## cranioectodermal dysplasia 4
Genes: WDR19

## {renal dysplasia, cystic, susceptibility to}
Genes: BICC1

## diamond-blackfan anemia 4
Genes: RPS17

## thalassemia due to hb lepore
Genes: HBD

## parkinson disease 7, autosomal recessive early-onset
Genes: PARK7

## erythermalgia, primary
Genes: SCN9A


Collection: OMIM Gene-Disease Associations
